Organism: Homo sapiens
Source: Gene Ontology annotations
Aspect: cellular component
Evidence codes: IBA biological aspect of ancestor; IDA direct assay; IEA electronic annotation; IPI physical interaction

Genes annotated directly (2):
- MSH6 (mutS homolog 6): part of, IPI PMID:17531815; IDA PMID:23622243; IDA PMID:8942985; IBA; 1 more
- MSH2 (mutS homolog 2): part of, IPI PMID:17531815; IDA PMID:23622243; IDA PMID:8942985; IBA; 1 more

GO term: MutSalpha complex
A heterodimer involved in the recognition and repair of base-base and small insertion/deletion mismatches. In human the complex consists of two subunits, MSH2 and MSH6.
Identifier: GO:0032301
Synonyms: MSH2/MSH6 complex
Parent terms: is a mismatch repair complex; is a nuclear protein-containing complex
